# DNA-binding transcription factor binding (GO:0140297) (part 1 of 2)

Organism: Homo sapiens
Source: miEAA, GO Annotations indirect mature

microRNAs (1881):
hsa-let-7a-2-3p, hsa-let-7a-3p, hsa-let-7a-5p, hsa-let-7b-3p, hsa-let-7b-5p, hsa-let-7c-3p, hsa-let-7c-5p, hsa-let-7d-5p, hsa-let-7e-5p, hsa-let-7f-1-3p, hsa-let-7f-2-3p, hsa-let-7f-5p, hsa-let-7g-3p, hsa-let-7g-5p, hsa-let-7i-3p, hsa-let-7i-5p, hsa-miR-1-3p, hsa-miR-100-5p, hsa-miR-101-3p, hsa-miR-103a-3p, hsa-miR-106a-3p, hsa-miR-106a-5p, hsa-miR-106b-3p, hsa-miR-106b-5p, hsa-miR-107,
hsa-miR-10a-3p, hsa-miR-10a-5p, hsa-miR-10b-3p, hsa-miR-10b-5p, hsa-miR-1178-3p, hsa-miR-1178-5p, hsa-miR-1179, hsa-miR-1180-5p, hsa-miR-1181, hsa-miR-1182, hsa-miR-1183, hsa-miR-1184, hsa-miR-1185-1-3p, hsa-miR-1185-2-3p, hsa-miR-1185-5p, hsa-miR-1193, hsa-miR-1197, hsa-miR-1200, hsa-miR-1202, hsa-miR-1203, hsa-miR-1205, hsa-miR-1206, hsa-miR-1207-5p, hsa-miR-1208, hsa-miR-122-3p,
hsa-miR-122-5p, hsa-miR-1224-3p, hsa-miR-1224-5p, hsa-miR-1225-3p, hsa-miR-1225-5p, hsa-miR-1226-3p, hsa-miR-1226-5p, hsa-miR-1227-5p, hsa-miR-1228-3p, hsa-miR-1228-5p, hsa-miR-1229-3p, hsa-miR-1229-5p, hsa-miR-122b-3p, hsa-miR-122b-5p, hsa-miR-1233-3p, hsa-miR-1233-5p, hsa-miR-1234-3p, hsa-miR-1236-3p, hsa-miR-1237-3p, hsa-miR-1238-3p, hsa-miR-1238-5p, hsa-miR-124-3p, hsa-miR-124-5p, hsa-miR-1243, hsa-miR-1245a,
hsa-miR-1245b-3p, hsa-miR-1245b-5p, hsa-miR-1247-3p, hsa-miR-1248, hsa-miR-1249-5p, hsa-miR-1250-3p, hsa-miR-1251-5p, hsa-miR-1252-3p, hsa-miR-1252-5p, hsa-miR-1253, hsa-miR-1255a, hsa-miR-1255b-5p, hsa-miR-1257, hsa-miR-1258, hsa-miR-125a-3p, hsa-miR-125a-5p, hsa-miR-125b-2-3p, hsa-miR-125b-5p, hsa-miR-126-3p, hsa-miR-126-5p, hsa-miR-1260a, hsa-miR-1260b, hsa-miR-1261, hsa-miR-1262, hsa-miR-1264,
hsa-miR-1265, hsa-miR-1266-3p, hsa-miR-1267, hsa-miR-127-3p, hsa-miR-127-5p, hsa-miR-1271-3p, hsa-miR-1273h-3p, hsa-miR-1273h-5p, hsa-miR-1276, hsa-miR-1277-5p, hsa-miR-1278, hsa-miR-1279, hsa-miR-128-1-5p, hsa-miR-128-2-5p, hsa-miR-128-3p, hsa-miR-1281, hsa-miR-1284, hsa-miR-1285-3p, hsa-miR-1285-5p, hsa-miR-1288-5p, hsa-miR-129-2-3p, hsa-miR-129-5p, hsa-miR-1290, hsa-miR-1292-5p, hsa-miR-1293,
hsa-miR-1294, hsa-miR-1295b-5p, hsa-miR-1296-3p, hsa-miR-1296-5p, hsa-miR-1297, hsa-miR-1298-3p, hsa-miR-1299, hsa-miR-1301-3p, hsa-miR-1301-5p, hsa-miR-1302, hsa-miR-1303, hsa-miR-1304-3p, hsa-miR-1304-5p, hsa-miR-1305, hsa-miR-1307-3p, hsa-miR-130a-3p, hsa-miR-130b-3p, hsa-miR-130b-5p, hsa-miR-132-3p, hsa-miR-1321, hsa-miR-1322, hsa-miR-1323, hsa-miR-1324, hsa-miR-133a-3p, hsa-miR-133b,
hsa-miR-134-3p, hsa-miR-134-5p, hsa-miR-1343-3p, hsa-miR-1343-5p, hsa-miR-135a-3p, hsa-miR-135a-5p, hsa-miR-135b-3p, hsa-miR-135b-5p, hsa-miR-136-5p, hsa-miR-137-3p, hsa-miR-138-1-3p, hsa-miR-138-2-3p, hsa-miR-138-5p, hsa-miR-139-3p, hsa-miR-139-5p, hsa-miR-140-3p, hsa-miR-140-5p, hsa-miR-141-3p, hsa-miR-141-5p, hsa-miR-142-3p, hsa-miR-142-5p, hsa-miR-143-3p, hsa-miR-143-5p, hsa-miR-144-3p, hsa-miR-145-3p,
hsa-miR-145-5p, hsa-miR-1468-3p, hsa-miR-146a-5p, hsa-miR-1470, hsa-miR-147a, hsa-miR-148a-3p, hsa-miR-148a-5p, hsa-miR-148b-3p, hsa-miR-149-3p, hsa-miR-149-5p, hsa-miR-150-3p, hsa-miR-150-5p, hsa-miR-151a-3p, hsa-miR-151a-5p, hsa-miR-152-3p, hsa-miR-153-3p, hsa-miR-153-5p, hsa-miR-154-5p, hsa-miR-155-3p, hsa-miR-155-5p, hsa-miR-1587, hsa-miR-15a-3p, hsa-miR-15a-5p, hsa-miR-15b-5p, hsa-miR-16-1-3p,
hsa-miR-16-2-3p, hsa-miR-16-5p, hsa-miR-17-3p, hsa-miR-17-5p, hsa-miR-181a-2-3p, hsa-miR-181a-5p, hsa-miR-181b-2-3p, hsa-miR-181b-3p, hsa-miR-181b-5p, hsa-miR-181c-5p, hsa-miR-181d-5p, hsa-miR-182-5p, hsa-miR-1825, hsa-miR-1827, hsa-miR-183-3p, hsa-miR-183-5p, hsa-miR-184, hsa-miR-185-3p, hsa-miR-185-5p, hsa-miR-186-3p, hsa-miR-186-5p, hsa-miR-187-3p, hsa-miR-188-3p, hsa-miR-188-5p, hsa-miR-18a-3p,
hsa-miR-18a-5p, hsa-miR-18b-5p, hsa-miR-1908-5p, hsa-miR-1909-3p, hsa-miR-1909-5p, hsa-miR-190a-3p, hsa-miR-190b-5p, hsa-miR-191-3p, hsa-miR-191-5p, hsa-miR-1910-3p, hsa-miR-1910-5p, hsa-miR-1911-3p, hsa-miR-1912-3p, hsa-miR-1913, hsa-miR-1914-5p, hsa-miR-1915-3p, hsa-miR-1915-5p, hsa-miR-192-3p, hsa-miR-192-5p, hsa-miR-193a-3p, hsa-miR-193a-5p, hsa-miR-193b-3p, hsa-miR-193b-5p, hsa-miR-194-3p, hsa-miR-194-5p,
hsa-miR-195-3p, hsa-miR-195-5p, hsa-miR-196a-3p, hsa-miR-196a-5p, hsa-miR-196b-3p, hsa-miR-196b-5p, hsa-miR-197-3p, hsa-miR-197-5p, hsa-miR-1972, hsa-miR-1976, hsa-miR-198, hsa-miR-199a-3p, hsa-miR-199a-5p, hsa-miR-199b-5p, hsa-miR-19a-3p, hsa-miR-19b-1-5p, hsa-miR-19b-2-5p, hsa-miR-19b-3p, hsa-miR-200a-3p, hsa-miR-200a-5p, hsa-miR-200b-3p, hsa-miR-200b-5p, hsa-miR-200c-3p, hsa-miR-202-3p, hsa-miR-202-5p,
hsa-miR-203a-3p, hsa-miR-203b-3p, hsa-miR-204-3p, hsa-miR-204-5p, hsa-miR-205-3p, hsa-miR-205-5p, hsa-miR-2053, hsa-miR-2054, hsa-miR-206, hsa-miR-208a-5p, hsa-miR-208b-5p, hsa-miR-20a-5p, hsa-miR-20b-3p, hsa-miR-20b-5p, hsa-miR-21-3p, hsa-miR-21-5p, hsa-miR-210-3p, hsa-miR-210-5p, hsa-miR-211-3p, hsa-miR-211-5p, hsa-miR-2110, hsa-miR-2113, hsa-miR-2114-5p, hsa-miR-2115-3p, hsa-miR-2115-5p,
hsa-miR-2116-3p, hsa-miR-212-3p, hsa-miR-212-5p, hsa-miR-214-3p, hsa-miR-215-3p, hsa-miR-215-5p, hsa-miR-216a-3p, hsa-miR-216a-5p, hsa-miR-216b-5p, hsa-miR-217-5p, hsa-miR-218-5p, hsa-miR-219a-1-3p, hsa-miR-219a-2-3p, hsa-miR-219a-5p, hsa-miR-219b-3p, hsa-miR-219b-5p, hsa-miR-22-3p, hsa-miR-22-5p, hsa-miR-221-3p, hsa-miR-221-5p, hsa-miR-222-3p, hsa-miR-223-3p, hsa-miR-223-5p, hsa-miR-224-3p, hsa-miR-224-5p,
hsa-miR-2276-3p, hsa-miR-2276-5p, hsa-miR-2277-5p, hsa-miR-2355-3p, hsa-miR-2355-5p, hsa-miR-2392, hsa-miR-23a-3p, hsa-miR-23a-5p, hsa-miR-23b-3p, hsa-miR-23b-5p, hsa-miR-24-2-5p, hsa-miR-24-3p, hsa-miR-2467-3p, hsa-miR-2467-5p, hsa-miR-25-3p, hsa-miR-25-5p, hsa-miR-2681-3p, hsa-miR-2681-5p, hsa-miR-2682-3p, hsa-miR-2682-5p, hsa-miR-26a-1-3p, hsa-miR-26a-5p, hsa-miR-26b-5p, hsa-miR-27a-3p, hsa-miR-27a-5p,
hsa-miR-27b-3p, hsa-miR-27b-5p, hsa-miR-28-3p, hsa-miR-28-5p, hsa-miR-296-3p, hsa-miR-297, hsa-miR-29a-3p, hsa-miR-29a-5p, hsa-miR-29b-1-5p, hsa-miR-29b-3p, hsa-miR-29c-3p, hsa-miR-300, hsa-miR-301a-3p, hsa-miR-301b-3p, hsa-miR-302a-3p, hsa-miR-302a-5p, hsa-miR-302b-3p, hsa-miR-302b-5p, hsa-miR-302c-3p, hsa-miR-302c-5p, hsa-miR-302d-3p, hsa-miR-302d-5p, hsa-miR-302e, hsa-miR-302f, hsa-miR-3064-3p,
hsa-miR-3065-3p, hsa-miR-3065-5p, hsa-miR-3074-5p, hsa-miR-30a-3p, hsa-miR-30a-5p, hsa-miR-30b-3p, hsa-miR-30b-5p, hsa-miR-30c-1-3p, hsa-miR-30c-2-3p, hsa-miR-30c-5p, hsa-miR-30d-3p, hsa-miR-30d-5p, hsa-miR-30e-3p, hsa-miR-30e-5p, hsa-miR-31-5p, hsa-miR-3115, hsa-miR-3116, hsa-miR-3118, hsa-miR-3119, hsa-miR-3120-3p, hsa-miR-3120-5p, hsa-miR-3121-3p, hsa-miR-3121-5p, hsa-miR-3122, hsa-miR-3123,
hsa-miR-3124-3p, hsa-miR-3125, hsa-miR-3126-3p, hsa-miR-3126-5p, hsa-miR-3127-3p, hsa-miR-3127-5p, hsa-miR-3128, hsa-miR-3130-3p, hsa-miR-3131, hsa-miR-3132, hsa-miR-3133, hsa-miR-3134, hsa-miR-3135a, hsa-miR-3135b, hsa-miR-3136-3p, hsa-miR-3136-5p, hsa-miR-3138, hsa-miR-3139, hsa-miR-3140-3p, hsa-miR-3142, hsa-miR-3143, hsa-miR-3144-3p, hsa-miR-3144-5p, hsa-miR-3145-3p, hsa-miR-3145-5p,
hsa-miR-3146, hsa-miR-3147, hsa-miR-3148, hsa-miR-3149, hsa-miR-3150a-3p, hsa-miR-3150b-3p, hsa-miR-3151-3p, hsa-miR-3151-5p, hsa-miR-3152-3p, hsa-miR-3153, hsa-miR-3154, hsa-miR-3155a, hsa-miR-3155b, hsa-miR-3156-3p, hsa-miR-3157-5p, hsa-miR-3158-3p, hsa-miR-3158-5p, hsa-miR-3159, hsa-miR-3160-3p, hsa-miR-3160-5p, hsa-miR-3161, hsa-miR-3162-3p, hsa-miR-3163, hsa-miR-3164, hsa-miR-3165,
hsa-miR-3166, hsa-miR-3167, hsa-miR-3170, hsa-miR-3173-3p, hsa-miR-3173-5p, hsa-miR-3174, hsa-miR-3175, hsa-miR-3177-5p, hsa-miR-3179, hsa-miR-3180, hsa-miR-3180-3p, hsa-miR-3180-5p, hsa-miR-3182, hsa-miR-3183, hsa-miR-3184-3p, hsa-miR-3184-5p, hsa-miR-3185, hsa-miR-3186-3p, hsa-miR-3187-3p, hsa-miR-3187-5p, hsa-miR-3188, hsa-miR-3189-3p, hsa-miR-3189-5p, hsa-miR-3190-3p, hsa-miR-3190-5p,
hsa-miR-3191-3p, hsa-miR-3192-3p, hsa-miR-3192-5p, hsa-miR-3196, hsa-miR-3199, hsa-miR-32-3p, hsa-miR-32-5p, hsa-miR-3200-3p, hsa-miR-3202, hsa-miR-320a-3p, hsa-miR-320b, hsa-miR-320c, hsa-miR-320d, hsa-miR-320e, hsa-miR-323a-3p, hsa-miR-324-3p, hsa-miR-324-5p, hsa-miR-325, hsa-miR-326, hsa-miR-328-3p, hsa-miR-328-5p, hsa-miR-329-3p, hsa-miR-329-5p, hsa-miR-330-3p, hsa-miR-331-3p,
hsa-miR-331-5p, hsa-miR-335-3p, hsa-miR-335-5p, hsa-miR-337-3p, hsa-miR-338-3p, hsa-miR-338-5p, hsa-miR-339-5p, hsa-miR-33a-3p, hsa-miR-33a-5p, hsa-miR-33b-3p, hsa-miR-33b-5p, hsa-miR-340-3p, hsa-miR-340-5p, hsa-miR-342-3p, hsa-miR-342-5p, hsa-miR-345-3p, hsa-miR-345-5p, hsa-miR-346, hsa-miR-34a-3p, hsa-miR-34a-5p, hsa-miR-34b-3p, hsa-miR-34b-5p, hsa-miR-34c-3p, hsa-miR-34c-5p, hsa-miR-3529-3p,
hsa-miR-3605-5p, hsa-miR-3606-3p, hsa-miR-3609, hsa-miR-361-3p, hsa-miR-361-5p, hsa-miR-3611, hsa-miR-3612, hsa-miR-3613-3p, hsa-miR-3613-5p, hsa-miR-3614-5p, hsa-miR-3615, hsa-miR-3616-3p, hsa-miR-3616-5p, hsa-miR-3619-5p, hsa-miR-362-3p, hsa-miR-362-5p, hsa-miR-3620-3p, hsa-miR-3620-5p, hsa-miR-3621, hsa-miR-3622a-3p, hsa-miR-3622b-3p, hsa-miR-3622b-5p, hsa-miR-363-3p, hsa-miR-363-5p, hsa-miR-3646,
hsa-miR-3650, hsa-miR-3654, hsa-miR-3657, hsa-miR-3659, hsa-miR-365a-3p, hsa-miR-365a-5p, hsa-miR-365b-3p, hsa-miR-365b-5p, hsa-miR-3660, hsa-miR-3661, hsa-miR-3662, hsa-miR-3663-5p, hsa-miR-3664-3p, hsa-miR-3664-5p, hsa-miR-3665, hsa-miR-3666, hsa-miR-3667-3p, hsa-miR-3667-5p, hsa-miR-3668, hsa-miR-367-3p, hsa-miR-367-5p, hsa-miR-3670, hsa-miR-3671, hsa-miR-3672, hsa-miR-3674,
hsa-miR-3677-5p, hsa-miR-3678-3p, hsa-miR-3679-3p, hsa-miR-3679-5p, hsa-miR-3680-3p, hsa-miR-3681-3p, hsa-miR-3682-3p, hsa-miR-3682-5p, hsa-miR-3685, hsa-miR-3688-3p, hsa-miR-3688-5p, hsa-miR-3689a-3p, hsa-miR-3689b-3p, hsa-miR-3689c, hsa-miR-3689d, hsa-miR-369-3p, hsa-miR-3691-5p, hsa-miR-3692-3p, hsa-miR-370-3p, hsa-miR-370-5p, hsa-miR-3714, hsa-miR-371a-3p, hsa-miR-371a-5p, hsa-miR-371b-3p, hsa-miR-371b-5p,
hsa-miR-372-3p, hsa-miR-372-5p, hsa-miR-373-3p, hsa-miR-373-5p, hsa-miR-374a-3p, hsa-miR-374a-5p, hsa-miR-374b-3p, hsa-miR-374b-5p, hsa-miR-374c-3p, hsa-miR-374c-5p, hsa-miR-375-3p, hsa-miR-376a-2-5p, hsa-miR-376a-5p, hsa-miR-376b-5p, hsa-miR-376c-3p, hsa-miR-376c-5p, hsa-miR-377-3p, hsa-miR-377-5p, hsa-miR-378a-3p, hsa-miR-378a-5p, hsa-miR-378b, hsa-miR-378c, hsa-miR-378d, hsa-miR-378e, hsa-miR-378f,
hsa-miR-378h, hsa-miR-378i, hsa-miR-379-3p, hsa-miR-380-3p, hsa-miR-381-3p, hsa-miR-381-5p, hsa-miR-382-5p, hsa-miR-383-3p, hsa-miR-383-5p, hsa-miR-384, hsa-miR-3907, hsa-miR-3908, hsa-miR-3909, hsa-miR-3910, hsa-miR-3912-5p, hsa-miR-3913-5p, hsa-miR-3915, hsa-miR-3916, hsa-miR-3919, hsa-miR-3923, hsa-miR-3924, hsa-miR-3925-5p, hsa-miR-3926, hsa-miR-3927-3p, hsa-miR-3927-5p,
hsa-miR-3928-3p, hsa-miR-3928-5p, hsa-miR-3929, hsa-miR-3934-3p, hsa-miR-3935, hsa-miR-3936, hsa-miR-3937, hsa-miR-3940-3p, hsa-miR-3940-5p, hsa-miR-3941, hsa-miR-3942-3p, hsa-miR-3943, hsa-miR-3944-5p, hsa-miR-3972, hsa-miR-3973, hsa-miR-3975, hsa-miR-3976, hsa-miR-3977, hsa-miR-3978, hsa-miR-409-3p, hsa-miR-410-3p, hsa-miR-410-5p, hsa-miR-411-3p, hsa-miR-411-5p, hsa-miR-412-3p,
hsa-miR-421, hsa-miR-422a, hsa-miR-423-3p, hsa-miR-423-5p, hsa-miR-424-3p, hsa-miR-424-5p, hsa-miR-425-3p, hsa-miR-425-5p, hsa-miR-4251, hsa-miR-4252, hsa-miR-4255, hsa-miR-4256, hsa-miR-4257, hsa-miR-4259, hsa-miR-4260, hsa-miR-4264, hsa-miR-4265, hsa-miR-4266, hsa-miR-4267, hsa-miR-4268, hsa-miR-4269, hsa-miR-4270, hsa-miR-4271, hsa-miR-4272, hsa-miR-4273,
hsa-miR-4274, hsa-miR-4275, hsa-miR-4276, hsa-miR-4277, hsa-miR-4279, hsa-miR-4280, hsa-miR-4281, hsa-miR-4282, hsa-miR-4283, hsa-miR-4284, hsa-miR-4286, hsa-miR-4287, hsa-miR-4289, hsa-miR-429, hsa-miR-4290, hsa-miR-4292, hsa-miR-4293, hsa-miR-4294, hsa-miR-4295, hsa-miR-4296, hsa-miR-4297, hsa-miR-4298, hsa-miR-4299, hsa-miR-4300, hsa-miR-4301,
hsa-miR-4302, hsa-miR-4303, hsa-miR-4306, hsa-miR-4307, hsa-miR-4308, hsa-miR-431-5p, hsa-miR-4310, hsa-miR-4311, hsa-miR-4314, hsa-miR-4315, hsa-miR-4316, hsa-miR-4318, hsa-miR-4319, hsa-miR-432-3p, hsa-miR-432-5p, hsa-miR-4322, hsa-miR-4323, hsa-miR-4324, hsa-miR-4325, hsa-miR-4326, hsa-miR-4328, hsa-miR-4329, hsa-miR-433-5p, hsa-miR-4420, hsa-miR-4421,
hsa-miR-4422, hsa-miR-4423-5p, hsa-miR-4424, hsa-miR-4425, hsa-miR-4426, hsa-miR-4427, hsa-miR-4428, hsa-miR-4429, hsa-miR-4432, hsa-miR-4433a-3p, hsa-miR-4433b-3p, hsa-miR-4433b-5p, hsa-miR-4434, hsa-miR-4435, hsa-miR-4436a, hsa-miR-4436b-3p, hsa-miR-4438, hsa-miR-4439, hsa-miR-4441, hsa-miR-4443, hsa-miR-4445-5p, hsa-miR-4446-3p, hsa-miR-4446-5p, hsa-miR-4447, hsa-miR-4450,
hsa-miR-4451, hsa-miR-4453, hsa-miR-4456, hsa-miR-4457, hsa-miR-4458, hsa-miR-4460, hsa-miR-4462, hsa-miR-4463, hsa-miR-4464, hsa-miR-4465, hsa-miR-4467, hsa-miR-4468, hsa-miR-4469, hsa-miR-4471, hsa-miR-4472, hsa-miR-4473, hsa-miR-4474-3p, hsa-miR-4474-5p, hsa-miR-4476, hsa-miR-4477a, hsa-miR-4477b, hsa-miR-4478, hsa-miR-4479, hsa-miR-448, hsa-miR-4480,
hsa-miR-4481, hsa-miR-4483, hsa-miR-4484, hsa-miR-4485-5p, hsa-miR-4487, hsa-miR-4489, hsa-miR-4492, hsa-miR-4494, hsa-miR-4495, hsa-miR-4496, hsa-miR-4498, hsa-miR-4499, hsa-miR-449a, hsa-miR-449b-3p, hsa-miR-449b-5p, hsa-miR-449c-5p, hsa-miR-4500, hsa-miR-4501, hsa-miR-4502, hsa-miR-4504, hsa-miR-4506, hsa-miR-4507, hsa-miR-4509, hsa-miR-450a-1-3p, hsa-miR-450a-2-3p,
hsa-miR-450b-3p, hsa-miR-450b-5p, hsa-miR-4510, hsa-miR-4513, hsa-miR-4514, hsa-miR-4515, hsa-miR-4516, hsa-miR-4517, hsa-miR-4519, hsa-miR-451a, hsa-miR-451b, hsa-miR-452-3p, hsa-miR-452-5p, hsa-miR-4520-2-3p, hsa-miR-4520-3p, hsa-miR-4521, hsa-miR-4522, hsa-miR-4524a-3p, hsa-miR-4524a-5p, hsa-miR-4524b-3p, hsa-miR-4524b-5p, hsa-miR-4525, hsa-miR-4526, hsa-miR-4527, hsa-miR-4529-3p,
hsa-miR-4530, hsa-miR-4531, hsa-miR-4533, hsa-miR-4534, hsa-miR-4536-5p, hsa-miR-4537, hsa-miR-4538, hsa-miR-4539, hsa-miR-454-3p, hsa-miR-455-3p, hsa-miR-455-5p, hsa-miR-4632-5p, hsa-miR-4635, hsa-miR-4638-3p, hsa-miR-4638-5p, hsa-miR-4639-3p, hsa-miR-4639-5p, hsa-miR-4640-3p, hsa-miR-4640-5p, hsa-miR-4641, hsa-miR-4642, hsa-miR-4643, hsa-miR-4644, hsa-miR-4645-5p, hsa-miR-4646-3p,
hsa-miR-4646-5p, hsa-miR-4647, hsa-miR-4648, hsa-miR-4649-3p, hsa-miR-4649-5p, hsa-miR-4650-3p, hsa-miR-4650-5p, hsa-miR-4651, hsa-miR-4652-3p, hsa-miR-4652-5p, hsa-miR-4654, hsa-miR-4656, hsa-miR-4658, hsa-miR-4659a-3p, hsa-miR-4659b-3p, hsa-miR-466, hsa-miR-4661-3p, hsa-miR-4662a-3p, hsa-miR-4662a-5p, hsa-miR-4662b, hsa-miR-4664-5p, hsa-miR-4666a-3p, hsa-miR-4666b, hsa-miR-4667-3p, hsa-miR-4667-5p,
hsa-miR-4668-3p, hsa-miR-4668-5p, hsa-miR-4669, hsa-miR-4671-3p, hsa-miR-4671-5p, hsa-miR-4672, hsa-miR-4673, hsa-miR-4675, hsa-miR-4676-3p, hsa-miR-4676-5p, hsa-miR-4677-3p, hsa-miR-4678, hsa-miR-4679, hsa-miR-4680-3p, hsa-miR-4680-5p, hsa-miR-4681, hsa-miR-4682, hsa-miR-4684-3p, hsa-miR-4684-5p, hsa-miR-4685-3p, hsa-miR-4685-5p, hsa-miR-4686, hsa-miR-4688, hsa-miR-4689, hsa-miR-4691-3p,
hsa-miR-4691-5p, hsa-miR-4692, hsa-miR-4693-3p, hsa-miR-4693-5p, hsa-miR-4694-3p, hsa-miR-4695-5p, hsa-miR-4696, hsa-miR-4698, hsa-miR-4699-3p, hsa-miR-4699-5p, hsa-miR-4700-3p, hsa-miR-4700-5p, hsa-miR-4701-3p, hsa-miR-4701-5p, hsa-miR-4704-5p, hsa-miR-4706, hsa-miR-4707-3p, hsa-miR-4708-3p, hsa-miR-4709-3p, hsa-miR-4709-5p, hsa-miR-4710, hsa-miR-4711-3p, hsa-miR-4711-5p, hsa-miR-4712-3p, hsa-miR-4713-3p,
hsa-miR-4713-5p, hsa-miR-4715-3p, hsa-miR-4716-3p, hsa-miR-4716-5p, hsa-miR-4717-3p, hsa-miR-4720-3p, hsa-miR-4721, hsa-miR-4722-3p, hsa-miR-4722-5p, hsa-miR-4723-3p, hsa-miR-4723-5p, hsa-miR-4724-3p, hsa-miR-4724-5p, hsa-miR-4725-3p, hsa-miR-4725-5p, hsa-miR-4726-3p, hsa-miR-4726-5p, hsa-miR-4727-3p, hsa-miR-4728-5p, hsa-miR-4729, hsa-miR-4731-3p, hsa-miR-4731-5p, hsa-miR-4732-3p, hsa-miR-4732-5p, hsa-miR-4733-3p
